Structure: P11.pa
Species: Caenorhabditis elegans
Database: WormBase anatomy annotations
Description: post-embryonic cell of pedigree P11.pa, only present in male animals.
Identifier: WBbt:0007819
Parent terms: is a male-specific; is a post-embryonic cell

Genes expressed here (2):
- lin-17 (Frizzled-4): WBPaper00002543; WBPaper00045644
- mab-5 (Homeobox protein mab-5): WBPaper00001798
